Baraitser-Winter syndrome
Homo sapiens, Rat Genome Database disease ontology annotations

A syndrome characterized by distinctive facial features including hypertelorism, large eyelid openings, ptosis, high-arched eyebrows, a broad nasal bridge and tip of the nose, a long space between the nose and the upper lip, full cheeks and a pointed chin; structural abnormalities of the brain might also be present.

Identifier: DOID:0060229
Synonyms: cerebrofrontofacial syndrome; cerebrooculofacial lymphatic syndrome; COFLS; Fryns-Aftimos syndrome; mental retardation with epilepsy and characteristic facies; pachygyria, mental retardation, epilepsy, and characteristic facies
Parent terms: is a lissencephaly; is a ptosis; is a intellectual disability; is a coloboma; is a epilepsy; is a syndrome; is a Facies; is a Multiple Abnormalities; is a Craniofacial Abnormalities
Child terms with annotated genes: Baraitser-Winter syndrome 1 (2); Baraitser-Winter syndrome 2 (1)
Evidence codes: IAGP association of genotype and phenotype

Genes annotated directly (1):
- ACTB (actin beta): IAGP from ClinVar; IAGP from ClinVar PMID:12325076; IAGP from ClinVar PMID:16685646; 3 more

Further genes annotated to more specific terms (1):
- ACTG1 (actin gamma 1)
